Set: PMC4369672 F1
Species: Homo sapiens
Database: Enrichr library PFOCR Pathways 2023
Study: PMC4369672
Set type: genes read from a pathway figure of a published paper
Resource: https://pfocr.wikipathways.org/

Genes (37):
DDX41 HMGB1 IFI16 IFI203 IFI203-PS IFI204 IFI205 IFI206 IFI207 IFI208 IFI209 IFI211 IFI213 IFI214 IFNB1 IL33 IRAK1 IRAK2 IRAK4 IRF3 IRF7 MNDAL MYD88 NOD1 NOD2
S100A8 S100A9 TBK1 TIRAP TLR5 TLR6 TLR9 TNF TRAF1 TRAF2 TRAF3 TRAF6
